Organism: Bos taurus
Source: Gene Ontology annotations
Aspect: biological process
Evidence codes: IBA biological aspect of ancestor; IEA electronic annotation

Genes annotated directly (2):
- KIF5A (kinesin family member 5A): involved in, IBA
- KIF5B (kinesin family member 5B): involved in, IEA

GO term: anterograde axonal transport of mitochondrion
The directed movement of mitochondria along microtubules in axons away from the cell body and towards the presynapse.
Identifier: GO:0098957
Synonyms: anterograde axon transport of mitochondria
Parent terms: is a anterograde axonal transport; is a axonal transport of mitochondrion
